# TG(18:1(9Z)/22:6(4Z,7Z,10Z,13Z,16Z,19Z)/18:3(9Z,12Z,15Z))

Organism: Homo sapiens
Source: Harmonizome dataset HMDB Metabolites of Enzymes
Set type: metabolite
Association: protein-metabolite associations by manual literature curation
Measurement: association by literature curation

Genes (34):
LIPC, MGLL, LIPE, PNLIPRP2, DGAT1, LIPG, MOGAT1, LIPA, CPT1A, DGAT2, P4HB, CES1, CEL, LPL, CPT2, MTTP, PNPLA3, APOC3, APOE, MOGAT2, MOGAT3, CPT1B, PNLIPRP1, APOA1, PNPLA4,
APOB, CD36, PLB1, SLC27A1, APOA4, PNLIP, CETP, APOA5, LIPF

Link: http://www.hmdb.ca/metabolites/HMDB50274
